Organism: Homo sapiens
Source: Alliance of Genome Resources disease annotations
Evidence codes: IAGP association of genotype and phenotype

Associated genes (1):
- NFKB2 (nuclear factor kappa B subunit 2): implicated, IAGP

Disease: common variable immunodeficiency 10
A common variable immunodeficiency that has material basis in heterozygous mutation in the NFKB2 gene on chromosome 10q24.
Identifier: DOID:0081152
Synonyms: common variable immunodeficiency with central adrenal insufficiency; CVID10; DAVID; deficit in anterior pituitary function and variable immunodeficiency; NFKB2-RELATED DISORDER
Parent terms: is a autosomal dominant disease; is a common variable immunodeficiency
